Gene list: ADRB1/3 -> Vasodilation
Species: Homo sapiens
Database: Enrichr library Elsevier Pathway Collection
Set type: genes taking part in a curated pathway
Resource: http://www.transgene.ru/disease-pathways/

Genes (11):
- ADRB1 (adrenoceptor beta 1)
- ADRB3 (adrenoceptor beta 3)
- GNAS (GNAS complex locus)
- MYL9 (myosin light chain 9)
- MYLK (myosin light chain kinase)
- NOS3 (nitric oxide synthase 3)
- PDE4A (phosphodiesterase 4A)
- PDE5A (phosphodiesterase 5A)
- RHOA (ras homolog family member A)
- ROCK1 (Rho associated coiled-coil containing protein kinase 1)
- r_Pde4dl1
